Organism: Rattus norvegicus
Source: Alliance of Genome Resources disease annotations
Evidence codes: IEA electronic annotation

Associated genes (1):
- Clcn5 (Cl-/H+ antiporter 5): implicated via orthology, IEA based on CLCN5 (Hsa)

Disease: X-linked recessive hypophosphatemic rickets
A rickets that has material basis in mutation in the CLCN5 gene on chromosome Xp11.22.
Identifier: DOID:0080353
Parent terms: is a X-linked recessive disease; is a Familial Hypophosphatemic Rickets
